# PMC6680049-41419 2019 1821 MOESM1 ESM.docx-3-differentially Expressed PI3K AKT Members 2 AKT1

Organism: Homo sapiens
Source: Enrichr library Rummagene kinases
Set type: gene sets mined from supplementary tables of open-access papers
Resource: https://rummagene.com/

Genes (28):
- VEGFA (vascular endothelial growth factor A)
- MAP2K2 (mitogen-activated protein kinase kinase 2)
- IGF1R (insulin like growth factor 1 receptor)
- FGF2 (fibroblast growth factor 2)
- KIT (KIT proto-oncogene, receptor tyrosine kinase)
- EGFR (epidermal growth factor receptor)
- FGF5 (fibroblast growth factor 5)
- VEGFB (vascular endothelial growth factor B)
- ITGA3 (integrin subunit alpha 3)
- PDGFA (platelet derived growth factor subunit A)
- CDK6 (cyclin dependent kinase 6)
- FN1 (fibronectin 1)
- LAMB3 (laminin subunit beta 3)
- PDGFB (platelet derived growth factor subunit B)
- PRKCA (protein kinase C alpha)
- IL6 (interleukin 6)
- SOS2 (SOS Ras/Rho guanine nucleotide exchange factor 2)
- LAMC2 (laminin subunit gamma 2)
- BCL2 (BCL2 apoptosis regulator)
- LAMA5 (laminin subunit alpha 5)
- LAMA1 (laminin subunit alpha 1)
- VEGFC (vascular endothelial growth factor C)
- COL4A6 (collagen type IV alpha 6 chain)
- FGF13 (fibroblast growth factor 13)
- LAMA2 (laminin subunit alpha 2)
- FGF1 (fibroblast growth factor 1)
- PDGFRB (platelet derived growth factor receptor beta)
- PTEN (phosphatase and tensin homolog)

Study: PMC6680049
